microRNA set: KIR3DL1
Species: Homo sapiens
Database: miEAA, miRTarBase mature

microRNAs (1):
hsa-miR-132-3p
